Organism: Homo sapiens
Source: Harmonizome dataset DisGeNET Gene-Disease Associations
Set type: disease
Association: gene-disease associations curated from genetic association studies
Measurement: genetic association by data aggregation from genome-wide association and other genetic association studies

Genes (78):
- GSTP1 (glutathione S-transferase pi 1)
- ALDH2 (aldehyde dehydrogenase 2 family member)
- CASP3 (caspase 3)
- CXCL10 (C-X-C motif chemokine ligand 10)
- TSPO (translocator protein)
- ICAM1 (intercellular adhesion molecule 1)
- SELE (selectin E)
- LRG1 (leucine rich alpha-2-glycoprotein 1)
- ANGPT2 (angiopoietin 2)
- ACAN (aggrecan)
- PTGS2 (prostaglandin-endoperoxide synthase 2)
- PADI4 (peptidyl arginine deiminase 4)
- TNFRSF1B (TNF receptor superfamily member 1B)
- A2M (alpha-2-macroglobulin)
- GSTM2 (glutathione S-transferase mu 2)
- TGFB1 (transforming growth factor beta 1)
- CASP8 (caspase 8)
- RUNX2 (RUNX family transcription factor 2)
- CXCR4 (C-X-C motif chemokine receptor 4)
- IL1B (interleukin 1 beta)
- VPS51 (VPS51 subunit of GARP complex)
- NLRP3 (NLR family pyrin domain containing 3)
- TNF (tumor necrosis factor)
- SFTPD (surfactant protein D)
- CBLIF (cobalamin binding intrinsic factor)
- IL10 (interleukin 10)
- ITGAX (integrin subunit alpha X)
- CCR2 (C-C motif chemokine receptor 2)
- SMC3 (structural maintenance of chromosomes 3)
- PARP1 (poly(ADP-ribose) polymerase 1)
- HIF1A (hypoxia inducible factor 1 subunit alpha)
- NINJ1 (ninjurin 1)
- CXCL2 (C-X-C motif chemokine ligand 2)
- IL37 (interleukin 37)
- VEGFA (vascular endothelial growth factor A)
- IFNA13 (interferon alpha 13)
- ITGAM (integrin subunit alpha M)
- AKT1 (AKT serine/threonine kinase 1)
- LAMA1 (laminin subunit alpha 1)
- CCL2 (C-C motif chemokine ligand 2)
- OPRM1 (opioid receptor mu 1)
- LIFR (LIF receptor subunit alpha)
- SERPING1 (serpin family G member 1)
- CCNG1 (cyclin G1)
- MOG (myelin oligodendrocyte glycoprotein)
- TNFRSF1A (TNF receptor superfamily member 1A)
- MPO (myeloperoxidase)
- SYP (synaptophysin)
- ANPEP (alanyl aminopeptidase, membrane)
- IL33 (interleukin 33)
- SERPINE1 (serpin family E member 1)
- IL17A (interleukin 17A)
- CXCL11 (C-X-C motif chemokine ligand 11)
- PECAM1 (platelet and endothelial cell adhesion molecule 1)
- MRC1 (mannose receptor C-type 1)
- SLC6A4 (solute carrier family 6 member 4)
- CD68 (CD68 molecule)
- S100A9 (S100 calcium binding protein A9)
- IFNA1 (interferon alpha 1)
- CHRM3 (cholinergic receptor muscarinic 3)
- IL22 (interleukin 22)
- DGCR2 (DiGeorge syndrome critical region gene 2)
- ABCB6 (ATP binding cassette subfamily B member 6 (LAN blood group))
- CEBPB (CCAAT enhancer binding protein beta)
- SERPINA1 (serpin family A member 1)
- IL27RA (interleukin 27 receptor subunit alpha)
- UPK3A (uroplakin 3A)
- BCL2L11 (BCL2 like 11)
- ALB (albumin)
- COL11A2 (collagen type XI alpha 2 chain)
- IL6 (interleukin 6)
- IL24 (interleukin 24)
- CXCL9 (C-X-C motif chemokine ligand 9)
- WDR26 (WD repeat domain 26)
- CD40 (CD40 molecule)
- CFTR (CF transmembrane conductance regulator)
- IFNG (interferon gamma)
- IL4 (interleukin 4)

Gene set: Painful Bladder Syndrome
Link: https://www.disgenet.org/browser/0/1/0/C1720830
